Organism: Homo sapiens
Source: ChEA3 tissue library, endocrine glands
Content: genes co-expressed with the factor in samples of this tissue

Co-expressed genes (299):
B3GALT1, AC016582.2, CROCCP2, UBE2Q2P1, MED28, C19orf25, NIFK, GUSBP1, JARID2, RP11-343C2.9, CEACAM5, RP5-1063M23.3, EEF1AKMT3, TBP, CSAG3, HOATZ, CTD-3088G3.8, ZNF549, WARS2, DCUN1D2, ZMYM5, ZNF969P, DDX19A, DUSP19, RP11-1348G14.1,
VPS37B, CPT2, NEXN, POMK, NIBAN3, OR4N2, MCPH1, RASGRP4, BCL10, ZNF699, PDCD6IPP2, AP006285.1, AP006285.2, FPR2, RP11-713H12.1, ASMT, MTCO1P11, ARRB1, PHAF1, ELMOD1, GP5, CTD-2083E4.5, GAN, RND1, VNN2,
A2ML1, USP51, BCLAF1P1, NLRP3P1, VIPR2, CTB-50L17.14, BPIFB1, TCAF2, PNO1, THEMIS, PARP15, EIF4A3, STRC, SMAD5, CYP4F30P, ZNF702P, PPIL4, CAPN12, EFCAB11, KBTBD2, TEKT4, COX5A, CTD-2206N4.4, RP5-1121H13.1, TMEM143,
LASP1NB, FOXC2, RP11-577H5.5, ANKRD30A, UGT1A4, LSM6, TRAPPC4, CCDC15, RPS8P10, BMS1P12, MTND2P31, TREX1, CDKL4, ASRGL1, AC006499.6, SERPINB13, OR4L1, KARS1P3, ADRA1A, KARS1, ANKRD20A9P, RRP12, KIRREL2, ANKRD30BP1, LRRC37B,
CHAD, LRRC36, RPL7AP14, DAND5, NAT16, RRP7BP, CCDC144NL, CSMD1, CLDN14, RNF103, ANKRD20A1, AC073464.11, SEC61G, RP4-775C13.1, RPL21P18, SLC25A53, PTPN2, ACSM4, ZNF766, P2RY1, NBEAP3, NEURL2, CASK, COMMD1, CNOT11,
AKR1B10, RBM44, ADH7, KRT26, RP11-983G14.3, KCNK6, AC171558.2, UBE2V1P12, RP11-193H5.2, CLCN6, TSC22D2, SNRPB, GXYLT1P4, RP11-299H22.3, RNASEH1P1, TP53AIP1, RP11-294C11.9, LRRC10, DGKH, RP11-452N17.1, NCDN, RPL23AP87, SPATA16, ZNF362, RP11-78F17.3,
WIZ, SLC6A14, METTL21EP, SLC71A3P, RAB21, EIF3FP1, RYBP, C11orf98, BNIPL, GOLGA2P11, HAUS6P2, NPIPB6, ZNF835, PSG5, SRPK3, LINC00431, PMP2, BRICD5, NEK10, C15orf61, DUXAP9, CDH17, TARDBPP1, ZBTB43, AC005154.7,
TCTN2, TMEM106A, CYC1, AC171558.3, OR4Q1P, CEP44, OR11J5P, SOCS1, ATRIP, RP11-350E12.6, RP11-730A19.5, COX17, GJA9, RP11-341G5.2, CH17-53B9.2, CACNG8, TARDBP, PNPLA1, DKK1, USP3, KBTBD12, DDX43P1, ZNF611, FBXL18, AGBL3,
ZPR1P1, PRORSD1P, STXBP4, OR11J2P, GTPBP8, FOXC1, CCDC180, VDAC2, AMN1, KRABD5, RP11-613M5.2, CTD-2287O16.3, COX7B, COLEC10, NLRP10, RP11-294C11.7, POMP, RNF103-CHMP3, MX2, PSMF1, ZNF90P3, RP11-74C1.2, PYDC2, H1-6, MRPL36,
FER1L5, RAB3B, RP11-302B13.5, CFAP54, AC139712.2, RP11-89K11.1, ERICH6, ROCK1, SPANXC, AC133644.3, TMEM105, RSRC1, SPANXD, ERVK3-1, ARL14EPL, ADAM20P1, CHST6, MAGEB1, RP11-95M15.2, ZNF568, MMP3, STARD5, LVRN, SNUPN, RHBDL2,
ZNF85, MAPKAPK5P1, RP11-107K17.2, SOX5P1, MMP1, C11orf87, VDAC1P8, TTC6, TMEM266, TMPRSS2, SGO2, BMS1P22, LDC1P, RP11-697E23.1, GLB1L3, ST13P12, RP11-618P13.1, AC093616.4, HNRNPA1P3, PTGES3P5, CR848007.2, ACTR3BP4, OR51K1P, SERTAD4BP, ACAA2,
IL13RA2, DNAJB13, AMTN, KIR3DX1, SEC22B, NKX6-2, PDPK2P, KLF2P4, RP11-294C11.3, TOP1, ZFP64, RP11-756A22.7, CDH12, CRYM, AMZ1, CLCN2, VWC2L, RP11-294C11.1, SPNS1, LDLRAD2, TMEM212, RP11-294C11.8, RP11-96L14.7, OR4H6P

Transcription factor: ARID3B (AT-rich interaction domain 3B)
